EMC complex
Gallus gallus, Gene Ontology annotations

A transmembrane protein complex located in the endoplasmic reticulum (ER) involved in the insertion of newly synthesized proteins in the membrane of the ER. In S. cerevisiae, it has six members: EMC1, EMC2, AIM27, EMC4, KRE27, and EMC6.

Identifier: GO:0072546
Parent terms: is a membrane protein complex; is a endoplasmic reticulum protein-containing complex; part of endoplasmic reticulum membrane
Aspect: cellular component
Evidence codes: IBA biological aspect of ancestor; IEA electronic annotation; ISS sequence or structural similarity

Genes annotated directly (3):
- EMC1 (ER membrane protein complex subunit 1): part of, IEA; IBA; ISS
- EMC6 (ER membrane protein complex subunit 6): part of, IEA
- EMC8 (ER membrane protein complex subunit 8): part of, IEA; IBA

Genes annotated directly: part of, IBA; IEA (4):
EMC2, EMC3, EMC7, MMGT1
